Gene set: ERN2 IDG kinase ARCHS4 coexpression
Species: Homo sapiens
Database: Enrichr library ARCHS4 IDG Coexp
Set type: genes whose expression correlates most with the named gene across public RNA-seq samples
Resource: http://amp.pharm.mssm.edu/archs4

Genes (299):
ABCA13, ADGRF1, ADH1C, ADH7, AGBL2, AGR2, AGR3, AK7, ALDH3A1, ALDH3B1, AMY1C, ANKS4B, AOC1, APOBEC4, AQP3, AQP5, AQP8, ARHGEF16, ATP10B, ATP2C2, ATP8B1, B3GALT5, B3GNT3, B4GALNT3, BAIAP2L1,
BCL2L15, BEST4, BICDL2, BPIFA1, BPIFB1, BTNL3, C11orf16, C11orf97, C1orf87, C2orf81, C7orf57, C9orf152, CABCOCO1, CACNG6, CALML4, CAPN5, CAPN8, CAPN9, CAPS, CAPSL, CCDC17, CCDC170, CCDC190, CCDC33, CCDC40,
CCDC60, CCDC78, CCL15-CCL14, CD164L2, CDC42EP5, CDH17, CDHR3, CDHR4, CDS1, CDX1, CDX2, CEACAM1, CEACAM7, CES2, CES3, CFAP100, CFAP126, CFAP141, CFAP157, CFAP184, CFAP221, CFAP263, CFAP43, CFAP45, CFAP46,
CFAP52, CFAP57, CFAP65, CFAP70, CFAP73, CFAP77, CFAP90, CFAP91, CGN, CHP2, CHST6, CHST9, CIB1, CIBAR2, CIMAP1B, CIMAP3, CIMIP1, CIMIP2B, CLCA1, CLCA4, CLDN23, CLDN3, CLDN4, CLDN7, CLIC6,
CLMN, CLRN3, CLXN, CNGA4, CR392000.1, CRACDL, CROCC2, CXCL17, CYP2B7P, CYP2F1, CYP4B1, CYP4F12, DCDC2B, DHRS9, DLEC1, DNAAF1, DNAAF3, DNAH10, DNAH12, DNAH2, DNAH3, DNAH5, DNAH9, DNAI1, DNAI2,
DRC1, DRC3, DRC7, DTHD1, DUOX1, ECRG4, ECT2L, EFCAB12, EFHB, EFHC1, ELF3, ENTPD8, EPB41L4B, EPCAM, EPS8L3, ERICH3, FABP1, FAM216B, FAM3D, FCGBP, FHAD1, FOXJ1, FUT2, FUT3, FUT6,
FXYD3, GALNT12, GAS2L2, GCNT3, GGT6, GMDS, GPA33, GPR15LG, GPX2, GUCY2C, HHLA2, HNF4A, HOATZ, HSD11B2, HSD17B2, IGHA2, IHH, IL17RE, INAVA, ISX, ITLN1, KIF19, KLF5, KRT20, LDLRAD1,
LGALS4, LIPH, LLGL2, LOC102723475, LRRC10B, LRRC19, LRRC23, LRRC31, LRRC46, LRRC56, LRRC71, LRRC74B, LRTOMT, LYPD8, MAP3K19, MAPK15, MISP, MORN5, MS4A12, MS4A8, MSMB, MST1R, MTMR11, MUC12, MUC13,
MUC2, MUC20, MUC4, MUC5AC, MYH14, MYO1D, MYO5B, NHERF4, NHLRC4, NOX1, NWD1, NXPE1, NXPE4, ODAD1, ODAD3, ODAD4, PHGR1, PIGR, PLEKHG7, PLEKHS1, PLPP2, PLS1, PPP1R14D, PRDX5, PRR15,
PRR15L, PRR29, PSCA, PTK6, PTPRH, RABL2B, RAPGEFL1, REG4, ROPN1L, RP11-467J12.4, RSPH1, RSPH4A, SACK1E, SAXO2, SCGB1A1, SCIN, SCNN1A, SCNN1B, SDCBP2, SELENBP1, SERPINB11, SLC26A3, SLC35A3, SLC44A4, SLC9A3,
SLPI, SMIM22, SNTN, SPAG17, SPAG6, SPAG8, SPATA18, SPEF1, SPIRE2, ST14, ST6GALNAC1, STAP2, STOML3, TEKT1, TEKT4, TFF3, TJP3, TMC4, TMEM125, TMEM184A, TMEM190, TMEM231, TMEM238L, TMEM45B, TMEM54,
TMPRSS4, TOGARAM2, TPPP3, TRIM15, TRIM31, TRPM4, TSPAN19, TSPAN8, TTLL10, TTLL9, TUBA4B, UBXN10, UGT2A1, USH1C, VIL1, VILL, VSIG2, VWA3B, WDR38, WFDC2, WFDC6, ZBTB7C, ZG16, ZMYND10
